# response to high light intensity (GO:0009644)

Organism: Rattus norvegicus
Source: miEAA, GO Annotations indirect mature

microRNAs (5):
rno-miR-125a-5p, rno-miR-132-3p, rno-miR-338-3p, rno-miR-664-3p, rno-miR-290
